# ovarian dysgenesis 8

Organism: Rattus norvegicus
Source: Rat Genome Database disease ontology annotations
Evidence codes: ISO sequence orthology

A 46 XX gonadal dysgenesis that has material basis in heterozygous mutation in the ESR2 gene on chromosome 14q23.

Genes annotated directly (1):
- Esr2 (estrogen receptor 2): ISO from OMIM; ISO from ClinVar PMID:25741868

Identifier: DOID:0080500
Synonyms: ESR2-RELATED CONDITION; ODG8
Parent terms: is a autosomal dominant disease; is a 46 XX gonadal dysgenesis
